Organism: Homo sapiens
Source: Enrichr library PFOCR Pathways 2023
Set type: genes read from a pathway figure of a published paper
Resource: https://pfocr.wikipathways.org/

Genes (10):
- MTOR (mechanistic target of rapamycin kinase)
- LAG3 (lymphocyte activating 3)
- CTLA4 (cytotoxic T-lymphocyte associated protein 4)
- PTEN (phosphatase and tensin homolog)
- CXCL9 (C-X-C motif chemokine ligand 9)
- CXCL8 (C-X-C motif chemokine ligand 8)
- CXCL10 (C-X-C motif chemokine ligand 10)
- TOX (thymocyte selection associated high mobility group box)
- B2M (beta-2-microglobulin)
- EGFR (epidermal growth factor receptor)

Gene list: PMC7385189 F2
Study: PMC7385189
